microRNA set: olfactory learning (GO:0008355)
Species: Mus musculus
Database: miEAA, GO Annotations indirect mature

microRNAs (4):
mmu-miR-204-5p, mmu-miR-24-3p, mmu-miR-34b-5p, mmu-miR-15a-5p
